ovarian dysgenesis 4
Rattus norvegicus, Rat Genome Database disease ontology annotations

A 46 XX gonadal dysgenesis that has material basis in homozygous mutation in the MCM9 gene on chromosome 6q22.

Identifier: DOID:0080496
Synonyms: 46,XX OVARIAN DYSGENESIS-SHORT STATURE SYNDROME; ODG4
Parent terms: is a autosomal recessive disease; is a 46 XX gonadal dysgenesis
Evidence codes: ISO sequence orthology

Genes annotated directly (1):
- Mcm9 (minichromosome maintenance 9 homologous recombination repair factor): ISO from OMIM; ISO from ClinVar PMID:28492532
